Organism: Mycobacterium tuberculosis H37Rv
Source: iModulonDB, dataset modulome
Method: independent component analysis of an RNA expression compendium
Expression variance explained: 0.55%

Member genes:
- Rv0106: hypothetical protein [Function unknown]
- PPE3 (Rv0280): PPE family protein PPE3 [Cell motility]
- Rv0281: S-adenosylmethionine-dependent methyltransferase [Secondary metabolites biosynthesis, transport, and catabolism]
- eccA3 (Rv0282): ESX-3 secretion system protein EccA [Post-translational modification, protein turnover,and chaperones]
- eccB3 (Rv0283): ESX-3 secretion system protein EccB3 [Function unknown]
- eccC3 (Rv0284): ESX-3 secretion system protein EccC3 [Cell cycle control, cell division, chromosome partitioning]
- PE5 (Rv0285): PE family protein PE5 [Function unknown]
- PPE4 (Rv0286): PPE family protein PPE4 [Cell motility]
- esxG (Rv0287): ESAT-6 like protein EsxG
- esxH (Rv0288): ESAT-6-like protein EsxH [Function unknown]
- espG3 (Rv0289): ESX-3 secretion-associated protein EspG3 [Function unknown]
- eccD3 (Rv0290): ESX-3 secretion system protein EccD [Function unknown]
- mycP3 (Rv0291): membrane-anchored mycosin MycP [Post-translational modification, protein turnover,and chaperones]
- eccE3 (Rv0292): ESX-3 secretion system protein EccE [Function unknown]
- rpsR2 (Rv2055c): 30S ribosomal protein S18 [Translation, ribosomal structure and biogenesis]
- rpsN2 (Rv2056c): 30S ribosomal protein S14 [Translation, ribosomal structure and biogenesis]
- rpmG1 (Rv2057c): 50S ribosomal protein L33 [Translation, ribosomal structure and biogenesis]
- rpmB2 (Rv2058c): 50S ribosomal protein L28 [Translation, ribosomal structure and biogenesis]
- Rv2059: hypothetical protein [Inorganic ion transport and metabolism]
- Rv2990c: hypothetical protein

iModulon: Zur iModulon
Regulator: zur
Function: Transcription factor that is activated by and regulates the metabolism of zinc
Category: Metal Related
Overlap with the known regulon: precision 67%, recall 70%
